follicle-stimulating hormone signaling pathway
Gallus gallus, Gene Ontology annotations

A G protein-coupled receptor signaling pathway initiated by follicle-stimulating hormone binding to its receptor on the surface of a target cell, and ending with the regulation of a downstream cellular process.

Identifier: GO:0042699
Synonyms: follicle stimulating hormone signaling pathway; follicle stimulating hormone signalling pathway; follicle-stimulating hormone signalling pathway
Parent terms: is a G protein-coupled receptor signaling pathway; is a ovulation cycle process; part of ovarian follicle development
Aspect: biological process
Evidence codes: IBA biological aspect of ancestor; IEA electronic annotation; ISS sequence or structural similarity

Genes annotated directly (2):
- FSHR (follicle stimulating hormone receptor): involved in, IBA; IEA; ISS
- FSHB (follicle stimulating hormone beta subunit): involved in, IBA
